Organism: Rattus norvegicus
Source: Alliance of Genome Resources disease annotations
Evidence codes: IEA electronic annotation

Associated genes (1):
- Hadh (hydroxyacyl-CoA dehydrogenase): implicated via orthology, IEA based on HADH (Hsa)

Disease: familial hyperinsulinemic hypoglycemia 4
A hyperinsulinemic hypoglycemia characterized by autosomal recessive inheritance of hyperinsulinemic hypoglycemia with seizures that has material basis in mutation in the HADH gene on chromosome 4q25.
Identifier: DOID:0070215
Synonyms: HHF4; hyperinsulinemic hypoglycemia due to short chain 3-hydroxylacyl-CoA dehydrogenase deficiency; hyperinsulinism due to glutamodehydrogenase deficiency; hyperinsulinism due to SCHAD deficiency; hyperinsulinism due to short chain 3-hydroxylacyl-CoA dehydrogenase deficiency
Parent terms: is a autosomal recessive disease; is a hyperinsulinemic hypoglycemia
